# increased DNA recombination during cellular response to ionizing radiation

Organism: Schizosaccharomyces pombe
Source: PomBase single-locus phenotype annotations

A cellular process phenotype observed in the vegetative growth phase of the life cycle in which the occurrence of DNA recombination is increased during a cellular response to ionizing radiation.

Genes whose perturbation gives this phenotype (2):
- cdc13 (G2/M B-type cyclin Cdc13): cdc13-245 (amino_acid_mutation, Not assayed or wild type, reporter gene assay) PMID:12023299
- crb2 (DNA repair protein): crb2-T215A (amino_acid_mutation, Not assayed or wild type, reporter gene assay) PMID:12023299

Identifier: FYPO:0005391
Synonyms: increased DNA recombination during cellular response to ionizing radiation during vegetative growth; increased DNA recombination during cellular response to IR; increased recombination during cellular response to ionizing radiation during vegetative growth
Parent terms: is a abnormal DNA recombination during vegetative growth
